# GO0033162 melanosome membrane

Organism: Homo sapiens
Source: miEAA, miRWalk GO mature

microRNAs (3):
hsa-miR-124-3p, hsa-miR-148b-3p, hsa-miR-181a-5p
